# sno(s)RNA 3'-end processing

Organism: Schizosaccharomyces pombe
Source: Gene Ontology annotations
Aspect: biological process
Evidence codes: IEA electronic annotation; IMP mutant phenotype

Any process involved in forming the mature 3' end of a snoRNA family molecule, also referred to as an sRNA in Archaea.

Genes annotated directly (1):
- seb1 (poly(A)site selection protein Seb1): involved in, IMP PMID:27401558; IEA

Further genes annotated to more specific terms (10):
- rrp6 (exosome 3'-5' exoribonuclease subunit Rrp6)
- rrp4 (exosome subunit Rrp4)
- SPOM_SPBC4.02C (rRNA methyltransferase)
- fib1 (fibrillarin)
- cti1 (Cut3-interacting exosome subunit Cti1)
- mtr3 (exosome complex component mtr3)
- rrp46 (exosome subunit Rrp46)
- rrp40 (exosome subunit Rrp40)
- rrp41 (exosome 3'-5' phosphorolytic exoribonuclease Rrp41)
- cbf5 (pseudouridylate synthase Cbf5)

Identifier: GO:0031126
Synonyms: sno(s)RNA 3' end processing
Parent terms: is a RNA 3'-end processing; is a sno(s)RNA processing
Child terms with annotated genes: box C/D sno(s)RNA 3'-end processing (2); box H/ACA sno(s)RNA 3'-end processing (1); poly(A)-dependent snoRNA 3'-end processing (7)
